Organism: Homo sapiens
Source: Enrichr library Rare Diseases AutoRIF ARCHS4 Predictions
Set type: genes associated with a disease
Resource: https://amp.pharm.mssm.edu/geneshot/

Genes (200):
ADGRB2 PRRC2A DAB2IP RIMS3 SH3GLB2 SLC25A23 SGSM2 STX1B CAMKK2 SYNGR1 UBR4 SORT1 FBXL19 CTIF MPRIP ZSWIM8 MAP3K10 GAS7 PACSIN1 SYN2 TPPP LMTK3 SRRM2 TBC1D9B ATP1A3
CABLES1 MYRF ATXN2L SPTBN1 CADM3 PPFIA4 ACAP3 TAOK2 NGEF CAMTA2 SLC6A17 CNTNAP1 CDC42BPB ARHGEF11 ASPNAT RAI1 BCL2L2 PLCG1 TEF ITPK1 SLC22A17 UPF1 CLSTN3 HTT HSF4
LYNX1 CPLX2 LARP1 KCNJ9 PKP4 DCTN1 HCFC1 PAQR6 ARHGAP35 SRCAP AC138969.4 CALM3 MAPK8IP1 NCS1 PRR12 FAM163B SPTBN4 NRXN2 NCOR2 GIT1 ADGRL1 NOP9 FAM168A DLG4 SBF1
GPRC5B DYNC1H1 LENG8 RP11-1212A22.1 MAP1A ADAM11 PPFIA3 ACIN1 B3GAT1 KCTD2 TOM1L2 KIFC2 YWHAG MINK1 COBL APP SCAF1 BSN DNM1 PSD FAIM2 SNCB SEPTIN8 MTSS2 PKD1P6
GTF3C1 RP11-958N24.1 PRKAR1B DDX17 RALGDS SYNGAP1 THRA MCF2L KLC2 ANKRD24 PLEKHB1 WNK1 INTS1 FAM168B IGSF8 ZC3H7B TRRAP CPLX1 SPTBN2 MEGF8 CEP170B SYN1 CLIP2 MTURN ATP1A1
ARHGEF25 UNC5A CABIN1 BTBD2 SNRNP70 AC255361.1 DNAJB2 CA11 PRPF8 TUBB4A GCN1 NDRG2 ABCA2 PI4KA HERC2 PKD1 CAMK2A SEPTIN5 CIC LGI3 GABBR1 TBC1D16 PHYHIP SCAMP5 SLC17A7
NCDN GLUD1 HCN2 HECTD4 PPP3R1 GABRD PPP2R2C KIF1A GRIN1 KIF5A KCNC3 CASKIN1 BRSK1 PIP5K1C NPIPA1 TNPO2 SPTAN1 SREBF2 PLXNB3 SMG5 SNPH HUWE1 PKD1P1 TMEM151B TNK2
DGKZ GNB1 MTCL2 MAPK8IP3 MICAL3 PLEKHM2 ATXN7L3 SLC12A5 PRRC2B CDK18 SKI NACC2 KDM5C ATN1 PDZD4 AP3D1 NUMA1 ADD1 BLTP2 RP5-1187M17.10 FBXL16 ABR NEURL4 FBXO41 EPB41L1

Set: Hypomelanotic disorder
